GO term: monoubiquitinated protein deubiquitination
Species: Xenopus laevis
Database: Gene Ontology annotations
Description: The removal of the ubiquitin group from a monoubiquitinated protein.
Identifier: GO:0035520
Synonyms: monoubiquitinated protein deubiquitinylation; monoubiquitinated protein deubiquitylation
Parent terms: is a protein deubiquitination
Aspect: biological process
Evidence codes: ISS sequence or structural similarity

Genes annotated directly (1):
- usp47.L (ubiquitin specific peptidase 47 L homeolog): acts upstream of or within, ISS
